Organism: Rattus norvegicus
Source: miEAA, MNDR mature

microRNAs (1):
- rno-let-7a-5p

microRNA set: Anhedonia
